# GABPA (part 2 of 4)

Organism: Homo sapiens
Source: Harmonizome dataset ENCODE Transcription Factor Targets
Set type: transcription factor
Association: target gene-transcription factor associations by binding of transcription factor near transcription start site of gene
Measurement: transcription factor DNA-binding by ChIP-seq

GA binding protein transcription factor, alpha subunit 60kDa. This gene encodes one of three GA-binding protein transcription factor subunits which functions as a DNA-binding subunit. Since this subunit shares identity with a subunit encoding the nuclear respiratory factor 2 gene, it is likely involved in activation of cytochrome oxidase expression and nuclear control of mitochondrial function. This subunit also shares identity with a subunit constituting the transcription factor E4TF1, responsible for expression of the adenovirus E4 gene. Because of its chromosomal localization and ability to form heterodimers with other polypeptides, this gene may play a role in the Down Syndrome phenotype. Two transcript variants encoding the same protein have been found for this gene. [provided by RefSeq, Oct 2010] (NCBI Entrez Gene Database, 2551)

Genes, continued:
MIR7-3HG, C5orf22, SNORD50A, POLR2B, SHCBP1, LRPPRC, RILPL2, ENPP4, GBX2, LRRC75B, SMARCC2, DOCK10, MIR3158-2, GUCD1, HHIPL1, DCLRE1B, LINC01630, PMM2, SDHB, ARPC5, RLIG1, BMP4, SCCPDH, IGFBP1, SLC6A17,
MIR301B, LOC63930, MIR3667HG, HERC1, SLC3A2, NSA2, DENND4A, KLF1, MIR935, MDM2, MIR18A, PLK5, GTF3C6, COA1, SHTN1, LPGAT1, G3BP1, H2AC13, CEP89, HMX2, PRKRIP1, MIR103B2, RHOQ, HADHB, HCRT,
BICDL2, PGGHG, DNASE1L2, ADAT3, ACOT7, CCDC134, ISCA1, ENTPD6, CNOT11, SHISA9, RNF25, CAP1, LSM6, COMTD1, MRPL38, CLK3, CAMK2N2, SDC1, RAPGEF5, NOCT, HSD17B7, PRNP, CCR10, HERC2P7, HNRNPA3,
STAMBPL1, PIGG, LINC03042, LOC100506688, GLUD2, SLC16A8, NHERF1, SLC25A6, SLC43A2, GAMT, SH2D3A, ADCYAP1R1, CENPS, OCLN, ISM2, LOC100132741, NME1, GMIP, TASP1, SPANXA2, MYCBP, LRRK1, NSMCE1, N4BP2L1, GPKOW,
ATXN1L, SYT11, TEDC2, SKP1, SNU13, SLF1, CLDN1, FLAD1, TAFAZZIN, ARF1, MICU1, TBC1D19, KIFAP3, BUB1B, PIK3CA, DDX11L2, JUNB, EIF2B4, FAM50B, ARMH1, HPSE, SMARCAD1, MZT2B, ARPC4-TTLL3, PAQR5,
SFTA3, MIR4309, INTS3, MDH1B, RIMOC1, NTN3, TASOR, SLC29A3, COL4A1, FXYD7, ARF5, ST20, PLK3, HNRNPA1P10, DCAF15, GBP6, ESPN, MIR1207, MIR4323, H4C5, PFN3, ATG101, NID1, AP3B1, LRRC49,
PTGES2, LINC00092, LRRC1, GPN3, PMS1, PHTF1, H19, CDK5RAP2, TAF15, PLEKHA1, METAP2, SNX14, SLC46A2, NUMB, MAP2K2, POLR3K, CUTA, CRYZ, PPM1K, MCF2L-AS1, LPCAT3, MMP17, SAMD4B, PYGL, RLIM,
PTX4, FUCA2, EREG, RTEL1-TNFRSF6B, ANKRD13A, SIRT7, MIR3618, SEC61A1, HDDC2, LOC100288181, ARHGAP11A, LOC728323, SLX1A, KRI1, RGS18, STAP1, SNORD68, MATN4, CXCL16, BAZ2B, MOCOS, FAS, AQP7, PRR7, PCLAF,
LOC643201, CCNJ, SUCLG2, FZD7, NBPF15, PRKACA, AAMP, PABPN1, CHST6, CEP128, MXD3, HMOX2, PKD1P1, INPP5E, PHF23, R3HDM4, PPP1R3D, INF2, LYPD5, MTFR1, KCTD6, NCBP2, SNTG2, RBM45, LIAT1,
LYPD6B, SRPRA, MTRF1, CFAP119, DKFZP434J0226, MEGF6, PLEKHH3, RALY, ADORA2B, CNBP, PSMD13, ME1, KCNG3, MIR4729, PUS1, RTBDN, CRELD1, RPP40, RIMBP3B, GID8, GOPC, ELP2, CLBA1, RPF2, C8orf33,
LOC391322, RPF1, SLC4A1AP, LSM2, FZD4, RPS7, CEP70, SH3GLB1, RHOBTB3, PRDM5, TBC1D14, FZR1, BCL7C, ACY1, PYCARD, ADCY3, APTX, RPS13, MRNIP, C19orf25, BUB1, RNPEPL1, SUPT6H, PQBP1, IL17REL,
EPCAM, GSE1, TEDC1, MYLK-AS1, ARHGAP24, FBRSL1, EARS2, DDX60L, TBC1D16, ALS2CL, KCNIP2, MIR520G, ACO2, IRAK2, GRAMD1A, GNG5, RPUSD4, MGAT2, ADGRE5, B3GLCT, CLK2, NUBP2, SMARCE1, MIR4795, AGAP4,
ANPEP, PRKAR1A, FITM2, RBM12, SF1, KCMF1, ATP6V1G1, SMYD2, EIF4B, HOOK3, COL23A1, FAM138E, NDFIP1, HEXIM2, CAMP, EIF1AY, MIR3689B, LOC100133315, EXOC8, LOC100630923, PLCG1, NBPF7P, FBXO31, CCDC97, LOC644961,
RXFP3, CXCR4, FZD9, IL17C, CALR3, STOX1, EXOC6B, HAND1, APOO, KIF1B, FAXC, ALG5, H1-10-AS1, RPS26, PPIAL4G, CKAP2, SPATA2L, DIS3, NUDCD3, SIRT3, PTRHD1, SNX15, PELP1, HCN3, GRAP,
MIR3689D1, LOC344967, MICOS10-NBL1, NSRP1, CMC1, HES7, SP8, ARPC2, RPRD2, STEAP1, GLI1, LONRF3, ASH1L, POLG, ARHGAP17, FAM161B, NBPF3, NPPB, NDUFB5, RAB6A, MAGEC1, SLC39A7, SYT8, LRCH1, ANKHD1,
LYSMD1, PLSCR1, MIR191, LGALS9C, EEF1AKMT2, FAM120C, SURF6, EDEM3, AXDND1, GALNT7, PRPF31, DGCR6L, HMMR, MADD, EN1, KCNH8, ATG4A, GSK3B, AEBP2, HELB, DTX3L, CTTNBP2, SIRAL2, NUF2, SLC67A2,
ASB9, GNAQ, ARHGEF10, LGR5, INSIG1, CABP1, MIR663B, ADAMTS2, CSNK1D, FPGT, SLC26A4, DLD, POLR2D, SYNC, NONO, INCA1, ARHGAP12, SCPEP1, ELF4, SNX4, METTL9, RWDD1, BICRA, PPP1R3E, PPP1R11,
PRPF8, PHAX, SLC66A2, CKAP2L, EEF1AKMT3, DNAAF1, CHCT1, SBF1, SMAD6, ELAVL3, SCAMP1, EPC2, SACK1G, CHD5, PTPRR, SAC3D1, RPL7A, CCDC106, PRKCQ, CFAP46, PNMA8B, PTPN13, RWDD2B, NUDT10, EIF2B5,
CHM, SEL1L3, PDPK1, SLC30A5, ACAP1, GPC1, RHCE, AGPAT3, FUBP3, MIR4665, DNAJB1, SETMAR, ACTN3, ARRDC1, CANX, IFRD2, RFC2, AURKA, AVPI1, NTRK2, PARP8, NUMBL, KAT6A, FEM1A, SFT2D3,
HSPB9, LOC100287042, NUP62, NASP, BAZ1B, SMIM15, GDI2, GRAMD2A, CLCN3, MIR92B, PMF1-BGLAP, NCAPH2, CDK5R2, CCNE2, CLPX, ACSS1, MTNR1A, CENPW, SMU1, DHFR2, LEMD3, IL20RA, PAFAH1B2, CPOX, CEP63,
CCDC25, DESI2, P2RY2, CHAF1A, FAM177A1, MCM5, NFKB2, PIGW, ASAP2, SAE1, NAA15, MTOR, NRXN2, EIF2B3, PPIB, NAPG, SARS2, C2orf42, INTS6, CLASP2, HSPD1, IRF9, LRP4, DLX2, MELTF-AS1,
MIR4461, LOC389906, GAB2, SWSAP1, LOC100505666, SLC39A8, LOC285626, PMVK, NDUFAF7, ATXN10, PHPT1, BTBD2, AFG1L, IRAG2, SSH2, GRIN3B, NCKAP5L, RGCC, ADAM15, MSL3, DRG2, POFUT1, CMTM7, MIR941-2, NMRAL1,
MIR4513, DDX55, AK1, C12orf75, GPR139, RBPJ, HTRA2, MIR1184-2, RAB39A, SLC48A1, PTPN21, ATG4B, R3HDM1, FAM32A, PRAC1, PPP1R12C, CNIH4, NME7, SUSD1, PTCD2, BAGE5, BACE1, LOC100289511, MCRIP2, SYDE2,
DYNLT1, ARL16, C16orf86, RIMBP3C, H1-2, MRPL43, F8A1, ARL10, RAE1, HOXC11, MAPK12, KLC4, PIEZO1, CNIH3, DCTN6, GGTA1P, ANP32E, LOC100131496, PTGER4, GAPDHS, LOC441242, MED25, FGF20, MSTO2P, ABRAXAS2,
RHPN1, MIA2, SNORD27, HDLBP, PNRC2, TASOR2, MAP6, KRCC1, TBC1D13, SPIN4, RCC1, PCBD2, SPAG9, TAF10, FKBP1A-SDCBP2, SLC52A2, FEZF1, EML2, SETD3, RNASE6, SLTM, SNORA3A, CCDC122, PGRMC2, FBXO22,
LIN7C, MLXIP, TLCD3B, GTF2E2, NUP88, EGR1, SAMD8, IGSF9B, GPNMB, MIR4756, GSTCD, REXO2, ANAPC15, SPECC1, MKNK1, LRIF1, PRKD2, RPS12, RPS24, RSRC2, ATP1B1, CDH3, PNP, HACD1, ATP5MJ,
CARNMT1, NT5M, BARX1, HDAC8, SUN2, NBR2, LMTK1, BNIP3L, DHRS11, FAM180B, LHX2, GHDC, SP110, SELENOO, LTBR, GLTP, GLO1, NTRK3, NSMCE3, MAGEB3, PHRF1, GNA12, CD9, KMT2A, NACC1,
MIR4500HG, HEATR5B, PITPNC1, GEMIN6, MOB1A, ITGA11, MIR196A1, MAD1L1, SPTBN2, HAX1, MRPL1, ANKRD49, NOL9, EEA1, CCDC157, SLC35D3, CEP97, PARK7, COL4A5, ANKRD30BL, CMTM6, ASIC4, PPP2CB, SH3RF3, CDK20,
NDN, PDZD8, ANAPC2, LOC613037, LOC646999, CACNG6, RAB4A, HIBADH, CRY1, FYTTD1, RASA1, SNRNP70, MECOM, FAM24A, CFAP418, CDC42BPG, PANK3, CNTNAP2, DPY19L4, AZIN1, MIR2861, AKAP17A, KDF1, EMG1, MIR4453,
MIR4426, LRRC47, RNF125, PRKCSH, ACKR3, S100PBP, GRAMD4, KDSR, HES4, CDK6, ESYT3, CEP76, REST, DUSP11, DCTN2, LOC440028, APBA1, MSTO1, AKIRIN2, NSL1, CMTM3, GRWD1, BID, DAGLA, C9orf85,
CRYZL1, FHL3, FNDC5, C1GALT1C1, RNGTT, ANKRD44, ILRUN, AZI2, PCOLCE2, QPCTL, SWT1, DHX33, PRR15, IGF2BP1, GRK5, C6orf89, FTH1, NDUFB7, KPNA3, ABHD17A, GPCPD1, GPR27, RICTOR, ITGA2, MEPCE,
ILKAP, FGFR1, PRMT9, MFSD6, STAG1, DZIP1L, PCBP4, GM2A, SFT2D2, CLUH, PDIK1L, FUNDC2, CHTF18, IQCE, SUZ12, PDLIM2, CTNNBIP1, ARRDC4, CD82, DALRD3, HS3ST2, NEK9, RIPOR1, SOST, SLC7A6,
ECM1, SNX21, SLC33A1, RBM10, COL8A2, KIF1C, ANKEF1, SLC25A18, MS4A1, MYG1, PAX6-AS1, RNU11, ARHGDIA, LGALS8-AS1, GPR83, H1-4, PEX3, LINC00235, TMEM267, MIR3648-1, PJA1, DCAF13, BLOC1S1-RDH5, HDAC1, EVA1B,
PABPC1, FOXD2, SPRYD7, MYBBP1A, AMZ1, STK25, ACOX3, MRPS12, EIF3H, AKAP11, SUMF2, CFAP221, CYLD, SSU72, PYDC1, PTPN6, LAMTOR2, SPDYC, AMD1, CERT1, CCPG1, MCAT, C2orf76, MIR3652, DIABLO,
ORAI2, OSCAR, CCER1, FBXL22, GNA11, PPP1R7, AGBL5, NUP210, EIF4G3, RNF149, DNAJC2, MTAP, SERPINE2, DCAF5, DUSP28, FAU, SCTR, HERC2, SCG3, ECE2, IFT80, DIXDC1, CDC26, CACNG8, ADCY4,
NR5A1, H3C6, ASL, GUSBP1, BNIP2, ABCF2, DDX21, PIMREG, GABRA2, MYC, IRF2BP1, SKA1, SOHLH2, H3C15, GPX7, PGAM4, MIDEAS, NEUROD2, ANKRD65, RNF123, CENPS-CORT, EXOSC10, OAS3, C1orf174, EGLN2,
CAMSAP3, NPRL3, ACTL6A, MIR3613, ABHD8, ARHGEF11, MAP4K2, GOLGB1, ACOT9, COA5, GALR2, IRF7, SNX16, MZT2A, PILRB, NIBAN1, RAD18, EAF1, COL4A3, NUDT4, DLG2, ARFGAP3, FADS1, DDX10, SNAI2,
DERA, EIF6, SRP68, IQSEC1, NRSN2, RBM12B-AS1, APOA1, ORC4, KRIT1, RBBP6, SNORA57, MYO9B, CPQ, PPA1, MRFAP1, PATZ1, SCAI, SLC43A3, BRPF3, MAP4, ARMC12, MCTS2, NDUFC2, KRT16, CUEDC1,
GATA2, RBP5, FBXL3, GOLGA5, LINC01547, NOC3L, STIL, CDCA5, NEFL, EXOC5, SPRYD3, HLA-DMA, QNG1, METTL14, GANAB, LOC286190, RCAN3, CDKL3, NKIRAS1, CPD, C9orf50, HOTTIP, MEGF11, PARP4, GLT8D1,
SH3GL1, CUL7, SLC12A4, FGF14-IT1, MAGEF1, CRHR2, KLF11, NT5C2, DAD1, MEIS1, PLXDC1, ERC2, MAP6D1, RRAS, SYNRG, MRPS7, SHMT2, MIR3928, OLFML2B, PGM2, SASS6, GNA14, COG3, RPL23AP7, RBM47,
BCL3, DNM2, AIF1L, LOC642852, RHAG, ATE1, SLC35G1, PARP11, KDM4B, C9orf40, C8orf48, CPNE5, PPA2, AHCTF1, CREB3, ATP5MF-PTCD1, PJA2, PRPH, SDHAP3, DLG5, SNORD74, CRMP1, PTPN7, HFE, DPP7,
HOXC9, CD247, KDM7A, CRTAP, IKBIP, CTIF, RNASEH2C, GTPBP2, HGFAC, RNF216P1, AMH, RPRD1A, SNCB, MIR4536-1, HIRIP3, ATG16L2, ROR2, RAB35, MIR371B, PRR21, DTWD2, GINS4, SERINC5, LRFN4, SAT1,
METTL4, PSD3, RAB11A, DUX4L7, KYAT1, ESCO1, SIAH1, RANBP9, PGBD4, LOC728743, LYRM1, NCOR2, CDK13, CCDC61, STK24, ADAM17, ACP6, MRGPRE, STAU1, SPCS2, CFAP96, PIN4, HDGF, MACIR, PTPN11,
BCOR, CEP112, PRDM6, LTBP2, KCNJ12, RNF216, ELAC2, LRRN2, SEC14L1, HNRNPA2B1, MPHOSPH10, KIFBP, MED19, AGRN, FOXC1, STRIP1, COX20, CEP83, CAPN1, TEX56P, OR7G1, FAM3C, SUPT20H, RGS7BP, ATF6,
BATF2, CALR, PDCL, LMX1A, NCOA4, SPANXA1, STEAP3, ALOX12P2, H3-3B, CHAC2, KIF5B, IFT38, PEAR1, COTL1, DNER, POU3F2, ARID3B, RAB5IF, KPNA2, CSTPP1, SLC19A2, PCSK9, MIR142, DCLRE1C, DDIT4L,
RHOV, NECTIN3-AS1, HAS3, BBS9, SEPTIN11, SNORD42B, JAZF1-AS1, SMAD4, FAM53A, GATAD2B, PIBF1, MAD2L1BP, POLR2J, KBTBD4, MCOLN3, RETREG3, ENSA, LRTOMT, LINS1, CDKN1C, PCNP, MINDY1, CIMAP1B, ABCD1, SNORA41,
SPDYE3, CBR4, SNHG9, CHST3, LRRC10B, CDC37, LOC100286922, ERLIN1, IPCEF1, ADAMTS3, TLE5, ASCC1, LGALS3, GYPC, RMDN1, SOHLH1, RTKN, KDELR3, SLC38A7, CNKSR3, FGF7P6, MIR1324, RCAN3AS, LOC100130331, SNX25,
MIR3143, EZR, COMMD4, P2RX6P, BAX, HSD17B4, ADPRM, EPHB4, MIR4655, LIPT1, DECR2, PHF20, GALNT11, SMG9, MSN, ALG11, DOCK8, EBF2, RBM12B, ALOXE3, RNF146, GSTO2, CPNE1, SUMO1P3, PCNX1,
KDM5D, FRS2, ARHGEF5, SLC35E3, FKBP7, TAX1BP1, SEPTIN1, JKAMP, TAGAP, HPD, GAR1, ENO1-AS1, PI4KAP2, CASTOR2, STARD5, DPCD, NEK7, CAPZA2, MIR31HG, ENO1, MTX1, STAT2, AQP7P3, RPS21, FBH1,
PDCD7, CIAPIN1, PSMG1, NCAM1, SNORD54, SLC18A2, HRC, NEUROG1, MPC2, SCARNA16, GTSE1-DT, NIPA1, FBF1, CYB5B, DUSP1, DMTN, ABCB7, SPRTN, JADE2, SNORD35A, SFI1, MAPK1, CAGE1, POLR1C, DDX20,
NME4, BTBD10, SCML1, SPACA1, SUGT1, POGK, MGST2, GADD45A, PSMA7, DHFR, PARVA, MRPS33, CA5BP1, SCRN1, SOWAHB, PDS5A, ADCK1, IKBKB, PKN1, DDB2, POLK, SLC25A22, HCG18, EIF2S1, EIF2S3,
DNPEP, GRK2, DNAJB14, GBF1, FBXW7, SCLT1, GLIPR1L2, HGSNAT, HTR6, MAP3K6, NELFE, CYP51A1, EIF4ENIF1, STUB1, DGKI, RASGRP4, SHISA2, MYCBPAP, H3C7, KANK4, F2RL1, ARL2-SNX15, PRKAR2B, MAMSTR, CEP170B,
KAT2B, LHFPL4, HOXB9, CEP131, AGPAT2, CENPH, PAQR4, MXRA5, NCOA5, LRRC8E, LRRC26, MIR4470, RUVBL2, IFI27L1, SNCAIP, MIR1247, SPAG6, LINC00240, PGK1, IKBKG, SPINK4, TAF7, PNPT1, LOC285484, METTL25B,
PNPLA6, EMC6, MEIOB, ARFIP2, EDN1, MSX2, NR5A2, CLEC7A, MRPL10, GNG2, SUMO1P1, PPAT, MRPL23, CCDC177, LTV1, CIZ1, DEGS1, ALDH1A2, SUGT1P3, LARS1, FRG1, CLK1, DCP2, PRDM15, FBXO41,
MAD2L1, NUDT18, SLC25A19, SF3A1, FUNDC2P2, MYEOV, RNF168, GINS3, BMI1, MYCL, C16orf46, DNM1L, PIP4K2C, POLR1E, GAD1, STAU2, PACSIN3, RBM27, NAB2, CATSPERE, RIT1, SEH1L, SERINC3, SPG11, SGPL1,
ARHGEF17, EIF5, VPS50, SPAG5-AS1, BATF3, PMF1, RRM1, FAAP100, S100A13, RTCA, DHTKD1, NDUFAF6, FAM86C1P, RNF185, S1PR4, HTR7, B9D2, GRM8, NBEAL1, ADRA2A, LOC100289495, PSMC5, RNASEH1, MRAS, SNORD58B,
CFAP20, CSNK1A1, ASB6, FAM114A2, PATJ, CD83, ELP6, ST3GAL5, PFAS, IFT52, ITGA4, IGF2, JTB, CLDN25, PUF60, EFNA1, HM13, AGAP3, DOLK, RPS23, MTX3, MAZ, MIR4669, ABTB2, CSF1,
MSRA, INCENP, MOSPD3, RXFP4, DLGAP1, POLR2E, SAFB2, FAM66B, BRWD1, FIBP, C20orf203, DCAF17, GSTK1, NFKBIE, ATP9B, MIR3609, ATF7, GPC5, PWP2, GMEB2, SPATS2, ARSD, ARHGEF16, CDK5R1, MRPS17,
EPOP, RPL36A, DTX2, RPS6KB2, POLA1, ADIPOR1, RAB2A, SNORD104, H2AC12, PEX39, KLF14, PTER, CYB561, FAR1, SEPTIN6, CCDC78, NVL, OTUD4, RASGRF1, KCTD20, RAX, ATAD2, AKIRIN1, SORT1, RGPD5,
SRSF1, PRRG4, LASP1, PP14571, PAQR8, MBD3L3, LGALS3BP, GGNBP2, SAP30, PLIN3, SLC39A11, COPS8, RAB6C, MAP3K12, EME1, EHD4, CNOT1, BAGE4, LLGL2, MRPS14, LOC100499194, KCNV1, QSOX2, MED31, MLLT10,
FNBP1, KRTAP10-6, BCAP29, DISP1, OPRD1, MACROH2A2, SPIDR, ANAPC4, AVEN, SLC44A1, DNAJA2, CNKSR1, ACSL4, DNAJA3, HTT-AS, MAN1A1, OGG1, SDF2L1, PNN, CCT6A, PIGY, SNORD96A, LYZL6, GCFC2, AKT2,
STX3, OGFOD1, MIR3176, H2BP1, MIR141, RHEB, KATNBL1, APC2, ARHGAP22, EPOR, SLC25A1, PTPN12, SYDE1, CPT1C, MIR4522, BLOC1S1, MIR1224, MCM3, PAK1, SNORA11B, SNORA17B, RPAIN, ATP1A1-AS1, RILPL1, GH1,
DCTN3, GEMIN2, NEDD4, HCN2, UQCC5, ANKMY2, PARP9, FBXL9P, NDUFA9, NF2, HSD17B10, SF3A2, RAB18, STAT5B, FCSK, SYNCRIP, GIPR, HP1BP3, CHST4, GRK4, MOSPD2, RBBP5, PPIF, PJVK, LOC100288778,
RBM42, FAM138F, ABCG5, MIR4647, ATP6V1H, ECEL1P2, RPA2, PSMG4, LARP7, MIR199B, PTCD1, MATN2, MIR9-3, C11orf21, CRYL1, SNORD101, RAB12, AFG2B, EIF2AK1, ADORA1, CC2D2B, MDM4, NHLRC2, IGFBP6, LIPA,
CIP2A, FAM120B, FBL, KPTN, SH2B2, LOC100506713, EIF1AD, MIR22HG, RWDD4, NDUFAF2, GRIK3, CNPPD1, MIR1538, CASKIN2, GALC, MAFG, ALG10, PIGS, PPDPF, RBPMS2, GPANK1, PDE9A, GMCL1, MIR4741, LOC388692,
DGCR6, REX1BD, EEF1E1-BLOC1S5, ADAMTS7, DBP, PROSER1, GPHRB, LOC100507373, CTR9, SNRPC, MED8, HTR5A, SLC11A1, SV2B, BRME1, MAGI2, RPL35A, LOC100268168, SEC24C, ACADSB, PGS1, DVL3, CBLN3, RABAC1, KIF24,
PDRG1, SGSM2, ATF7IP2, SUGP1, AKAP9, RNF224, NPAT, SNAPC4, CALU, LOC646762, RHOT2, OPA3, RPL19, CHST14, EMC8, DPEP3, NAP1L4, MTSS2, EXOC3, TLCD3A, CHAMP1, ST20-MTHFS, REXO1L2P, OR4F4, MAP7,
STBD1, VCF2, PLEKHA3, ARL14EP, IQCB1, NDFIP2, CXXC5, MBNL1, SPG7, ALDH3B1, PSMA1, FLVCR1, EFR3B, EEF1G, ASPM, ILK, CLCF1, DAPK1, CAB39L, NARS2, MIR372, FHIP2A, NEURL2, MRPL35, DACT1,
SNAR-E, PHF21A, BIRC2, METTL3, DCAF12, CEPT1, DERL2, MRPS22, MVK, RHPN1-AS1, PABPC1L, ACACA, MIR3167, RPL29, KCNQ5, FKBP8, FDFT1, FMNL1, ASTL, PLK1, EPS8L2, PRKCE, CT45A3, SVIP, MCM8,
MIR4638, H2AC19, MOCS1, SNORD12C, HNRNPUL1, MARCHF11, KAZN, GNG13, AVL9, IRGQ, POT1, RPL13A, FAM91A1, C1D, SLC13A5, SNORD49B, OAZ1, FAAP24, HTRA3, RTL8C, SNORD45C, RRN3P1, RNF223, SNORD61, MPO,
SPATA4, LIPC, FAM163A, NUTF2, POGLUT2, CCDC136, NFS1, CYBA, FAM227B, MOB3C, MBTD1, RAB5B, CIB1, LRRC42, CUL1, SELENOH, C11ORF48, CHD7, FLOT1, BOLA3-DT, RPLP1, SYNM, FBXW4, SLC25A17, RBSN,
NEK4, PDCD2L, ABCF3, SYNE2, MIR365A, SNORA71E, PPP1R9B, FOXO3, PSD, PTOV1, CNTN2, ARMC5, NDUFS7, HELZ2, CAD, ATAD2B, FLT1, ARHGAP35, STOML2, AFF1, CDKN2D, MED1, MIR497, FAT4, MIR3684,
SLC17A5, EFHC1, PTPRN2, NFE2L2, NOTO, DPM3, RPL15, COPZ1, DERL3, RAPGEF1, MTMR9LP, MIR3907, NOL3, NUP50, SPTA1, ASRGL1, SHB, KIAA0319L, CTTN, ANKRD12, C1QL2, LMX1B, C6orf120, SCRT2, SLC9B1,
CARD16, MIR3193, B4GALT2, GPX1, HSPA4, PURB, FAM86B1, CCDC85A, CD72, CENPP, PRUNE1, CEP57, FCHO2, ECPAS, PHLDB3, PLEKHG2, MCM10, HERC2P2, FNDC3A, CDC34, PELI2, HSPH1, RPS3A, IL6R, NR2C2,
DOCK3, NEIL2, FAM157B, SLC16A13, DUSP12, ESRP2, BCKDHA, CCNT2, NEMF, MRPL44, BCAR3, SDHAP1, GNPNAT1, MSANTD1, CDC42, BMS1P4, MAP3K8, AMDHD2, SNRNP27, HDAC10, PRELID3B, FAM149A, ARMCX5, ENDOG, WDCP,
PRMT7, PTPN18, FGFBP3, SEC63, PRKAR2A, SINHCAF, KDM4D, CEP152, BYSL, PABPC4, CHEK1, OGA, POGZ, PPP1R14A, CORO7, COASY, PPP1R12B, ALOX15, DDX11L10, PTPRN, ABHD4, SH3TC1, IRF3, SRRM4, PRDX3,
NOP2, PEF1, SAXO6, SENP5, MIR3918, PRKN, BOLA2, RSL24D1, PPP4R3B, SSH3, IFTAP, SRA1, PTS, MRPL33, SPANXB1, CHST2, MRPL52, SLC9A1, MAGED2, FDXR, SNORD26, GET4, RAPH1, FBXL18, GPN1,
SNAR-C4, AKAP5, NSUN4, SRPK3, SLC6A3, DUSP14, RPP25, ASXL2, SLC49A3, LBH, CFAP58, IRX1, MARCHF9, ARHGAP26, MIR658, LOC100505767, REXO1L1P, EYA3, MPG, STRN, CANT1, H2BC6, OSTC, COX6B1, COA8,
ECEL1, GALK1, GLRA1, ADAT1, RECQL4, NCAPG2, PRXL2B, NRTN, KNOP1, LSM14A, NDUFA11, ARHGAP19-SLIT1, PKP3, NIPA2, B3GNT1, CYP4V2, CDC14B, RIOX1, NPPC, MRPL42, HPCA, SLC38A2, ABITRAM, FICD, DIP2B,
OXT, ADM, STK38, DUSP23, FOXP1, CCRL2, PLD3, CDCA3, ARHGEF28, MED10, RCN2, CCT6B, IKZF3, STX6, SMIM10, NIPSNAP2, SNORA6, SCML2, MAP3K21, NOP53, MEX3C, ARFIP1, RPL27A, ATOSA, ACTR5,
GID4, IMPACT, ALDOA, SNAR-B1, CLEC9A, KIAA1671, RNF135, SNRPB2, FANCL, RNASEK, TAFA3, CRYGN, BACC1, C9orf163, TAFA5, MBOAT2, LINC01816, RBM23, SNORD36C, GDF9, MICOS10, MIR3689F, KCNG2, SNORD95, SERPINA5,
KIF1A, ACSS2, PITHD1, CMTR1, IRAK4, ELK1, PDCD2, AATF, INA, FN1, SNORD15B, SAMD1, KCNJ10, MST1R, NDUFS1, SAMM50, CHRAC1, MIR4467, MYO1B, FLJ36777, MNAT1, NUP85, PCDH9, MICAL2, CPA4,
CDC45, PHF7, MIR345, ATG4C, FLII, SNAI1, LOC148413, CR2, ARCN1, RAB11FIP5, CHMP2A, FAM234A, SLC25A25, ARHGEF4, SNHG11, FBXO34, GNAZ, NR4A2, CD63, PMS2P4, COLEC12, RPL31, PDZD11, ENO3, ERGIC1,
PERP, MLST8, C22orf46P, ICA1L, SCARNA2, ST8SIA6, LOC100129917, L1CAM, ARHGEF12, AFMID, FRMD3, ACAT1, DAP3, LARS2, GLRX5, CTBP2, ING3, MMAA, RAB14, ICOSLG, GOLGA6C, NFKBIZ, AURKAIP1, P2RY6, HARS1,
HADHA, LSM5, FLJ43681, EPB41L2, PPP2R5B, SMCR8, CACNB3, MIR3153, NDUFAF3, SELENOI, RASL11A, LOC642846, GOLGA6L9, NOVA2, PLEKHA7, NFYB, STAG3L1, SETD4, BCR, DOCK7, EEF1AKMT1, DYNC1LI2, SPOPL, GNAI2, GGPS1,
RASSF5, MRPL39, PRCP, CLN6, GARS1, RPL39, ACSS3, POM121C, SPATA33, AOPEP, RAD51B, CFAP97D1, RNF138, PRDM7, FAM168A, SNAR-C1, SGSH, DDN, CNOT6L, COL4A2, MORN5, HDIP1, SRRM2, WASHC2C, MORN2,
RNF43, STX7, PITPNA, KLHDC10, DROSHA, CENPL, LOC644172, MUC6, RNF14, PCMTD2, SDCCAG8, PPFIA3, BTF3L4, ACSF3, DDX3Y, RBBP8, CYP4F11, CAPS, CNEP1R1, FBXO46, SNORD4B, REV1, EIF1B, CIB2, C8orf82,
GRM2, RLBP1, RUNDC1, H3C11, KRTAP16-1, AGBL3, BOD1L1, JPH2, SMAP2, HAGH, IPO8, CLN8, POLE4, MIR589, CPSF3, ASS1, MIR3199-1, MIR663A, SNHG1, COMP, MIR647, ATG14, RPL30, PRMT2IP, MTFP1,
QTRT2, MIR596, MIR4540, BAG5, PPIAL4F, HSPA7, EOMES, NOL6, NIT1, BUB3, RGS14, MIR3180-1, STMN3, MIR103A2, PRADC1, CCL4L1, CKLF, PRR13, NKD1, CIRBP-AS1, ST14, SP140L, KLRG2, FBXO17, RELB,
KLHL2, SNORD24, PNPLA3, SEMA4B, TACSTD2, TAOK2, RNF187, SNORD49A, LOC286189, GATAD1, DHPS, RHBDD3, ALG14, MIR4686, FGFR3, SFT2D1, P2RY1, CACNA1F, PAPLN, ITGB4, BBIP1, RSF1, MRPL9, DGKG, CDPF1,
MAST4, LMO7, SBF2, GALNT6, HSPA9, FBXO6, LCN8, POLE2, NCS1, DDX28, DCUN1D5, AP3D1, LAMP2, TAF11, CZIB, CAPN15, NUDT1, PTPN23, ACYP1, FMN1, RPL13, C1orf220, DDX50, BRD3, CDC27,
DHX9, ARRB1, DEPDC1B, MISP, POLR3E, CALHM6, RARS2, RNF150, CCDC14, GCLM, RPL24, RBCK1, KRT16P2, MYO1D, LKAAEAR1, RBM17, MAGEA8, CPNE2, NDUFA3, SCARNA17, LDLRAP1, MON1A, H4C16, SNX9, C2orf68,
COXFA4, CCNO, JCAD, SLC39A3, GUSB, PAXBP1, SUPT5H, DCUN1D2, HEPN1, MIR5100, SLC39A6, CHURC1-FNTB, CYTH3, MAP2K1, MAPK6, CRB3, SCYL3, PLOD1, HIVEP2, NCAPD2, CENPN, C22orf23, FBXL8, CYGB, MTHFS,
CACNA2D2, STEAP2, SELENON, TADA2A, SPMIP6, SEC31A, EXOSC2, RCOR1, LOC153684, FETUB, RB1, SNORA21, SETD6, ANKRD13C, LINC00467, PDE5A, PEX7, LSM4, PSMB7, DIPK1C, PAM, GPD1L, DIAPH3, JUND, NBN,
ANKS3, HGS, EIF3J, CEP135, GUSBP3, ARPC1A, DIP2A, ASB7, LCK, STXBP6, PSMD7, CCNL1, ATOH8, PREB, FRS3, INKA2, ATG12, MOGAT3, PLPPR2, KLF15, BCAT1, NCEH1, PRRX2, PRDM10, HSPB1,
NUP35, NECTIN1, PPIA, NIPBL, SLC16A5, ABCG4, ADGRL1, ACTR3B, ELN, RSPRY1, CSPP1, PSME4, SMC5, ASNSD1, MIR3189, LOC100507462, MIR3185, IGFBP5, ALG2, LIN9, PDCD6, LINC00111, DAW1, MXD1, PLEKHO1,
PDCD1LG2, MAFK, ADCY6, SEC14L2, SNORD110, MPDU1, RABGGTB, SLC2A4, CWC15, LY75, MARCKSL1, ZFTA, SERP1, PHC1, COL9A3, STXBP2, FSAF1, C2CD4D, SIGIRR, PACSIN2, CYTH2, FNDC11, PDE3A, BLM, FEM1C,
ELOVL2, MED29, DSG2, MIR4281, SLC35A5, SYT3, LINC00474, DNAJC19, ADGRG1, BCKDK, CATSPERD, SH2B3, GPR3, PIGF, MCUB, CIMIP5, OTX2, MRPL49, NFKB1, MIR200A, PDE4A, ACAD8, HARS2, TMT1B, POPDC1-AS1,
MNX1, CENPQ, DSCAML1, ERLN, CLHC1, SLC1A4, MISO1, HNRNPAB, BORCS8, NOMO1, SUMO2, GCLC, PIM1, SMG7, IGF1R, RAB1A, CDK2, GPRIN1, RARRES1, MTNAP1, APCDD1L, NAXD, RAF1, FAM131A, DNAJC9,
HYCC2, PPP1R3C, PDK2, ANO1, GOSR2, SLC22A31, CAMKK2, DNPH1, CRKL, SUCO, HLCS, LOXL3, TAF1, RHOJ, BDNF-AS, GHITM, ARL2BP, SLAIN2, FLJ36000, MT1E, HEXA, DMWD, SNX22, DNAL4, RASA4,
ANXA2, BTD, AKR1B15, CPEB1, RABGAP1L, AKAP12, APBB1, PCSK7, MDN1, CYP7B1, LOC729609, SLC25A13, MESP2, CATSPER2, CAV2, LMO1, MALT1, CCT6A3P, ATRAID, NUS1, FAM178B, SHPK, PDCD11, ADCK5, PLLP,
RNF32-DT, STOM, HUNK, RND2, DDX12P, MIR210, CUL4A, LRIG2, PDSS2, PPP4C, SYCE3, NOG, CRH, EPN3, LOC100507250, FBXL19-AS1, DOLPP1, NDUFV1, GTF2H2B, KDM1A, DNAJC28, BCL2L2-PABPN1, FAM174C, LRRIQ3, KRT79,
SGO2, LANCL2, MIR1-1, SCYL1, MIR3199-2, GLA, MED22, AIMP2, SPTSSB, MIR1908, USF3, LEKR1, HNRNPA0, KMT2D, GAPDH, ARID3A, SAMTOR, SPSB2, CA11, CNTN1, IKZF1, SNORA48, ITPR2, JRKL, BEAN1,
C4orf46, SEC23IP, BAP1, ARHGAP44, ECI2, SPEG, SEZ6, PAF1, RAB11FIP1, GRB10, HSPB2, FAM117A, ICMT, MRPL11, LARP4, MIR17, HRCT1, SCUBE2, TMEM132E-DT, KITLG, BBS10, PNISR, SSH1, FBXO24, ERI3,
ENTPD3-AS1, NDUFB3, DBF4B, CMAS, CPTP, MC1R, LOC100506844, IFT20, IL10RB, BBS1, RPL22, SERINC4, FAM161A, MIOS, EFNA5, MIR4664, CCNT1, P3H4, IPPK, NDUFAF1, DPY19L1, HSPG2, KIF18A, CTCFL, IDH2,
APIP, FDX2, ALOX12, JUN, FCGR2A, BORCS7-ASMT, PIGA, LOC654342, HDAC11, RIC1, CKS2, SARS1, CTBP1-DT, BAIAP2, ST8SIA2, LINC01621, CYP20A1, RSPH3, STRADA, SOS1, DHRS13, NELFCD, SLC30A7, PCGF5, BUD13,
POC1B-GALNT4, CCDC62, KIF23, KCNH4, LRP1B, COPS7A, GOLGA4, RAB11B, AMN1, SBNO2, GFRA3, NEDD8, M1AP, LOC113230, ARHGDIG, ST3GAL3, DENR, MKKS, AFG3L1P, LRP10, NUDC, MIR2277, AKT1, CDK17, PSPN,
SIK1, MIR4740, KARS1, PSTK, FGF18, FAM133B, LRP11, NR2E1, ADAMTS16, ARL6IP5, ONECUT2, DACT3, RELN, RPL12, LIG1, DNASE1L1, ADNP, ESPL1, SLC17A9, E2F1, DAXX, KLC2, GTF3A, ANKRD46, LCOR,
EP300, IRF1, GRM6, ANKRD36BP2, FAHD2B, NRCAM, KDELR1, KLHL4, ATG2A, MIR3196, PHLDA3, FAM215A, OSBPL3, ANAPC10, SDE2, HYCC1, CRLF3, NIPSNAP1, SRMS, LAG3, PSMD5, DNAH1, RPL3, CEP295, PXK,
PNPLA5, APBB3, OXNAD1, PHYKPL, PHF20L1, CLMN, CIMIP1, QTGAL, SLC25A40, MIR3179-2, PCTP, ENPP5, EIF5B, COPG1, CYS1, MIR4674, SYF2, AP4E1, PGLYRP1, MZT1, GPATCH4, IL17RC, CCDC28A, NAP1L2, SLC35A2

Link: http://www.ncbi.nlm.nih.gov/gene/2551
